# hemochromatosis type 5

Organism: Danio rerio
Source: Alliance of Genome Resources disease annotations
Evidence codes: IEA electronic annotation

A hemochromatosis that has material basis in heterozygous mutation in the FTH1 gene on chromosome 11q12.

Associated genes (2):
- fth1a (ferritin heavy chain 1a): implicated via orthology, IEA based on FTH1 (Hsa)
- fth1b (ferritin heavy chain 1b): implicated via orthology, IEA based on FTH1 (Hsa)

Identifier: DOID:0111031
Synonyms: FTH1-associated iron overload; FTH1-related iron overload; HEREDITARY HEMOCHROMATOSIS TYPE 5; HFE5; iron overload, autosomal dominant
Parent terms: is a hemochromatosis
